Organism: Homo sapiens
Source: Harmonizome dataset COMPARTMENTS Text-mining Protein Localization Evidence Scores
Set type: cellular component
Association: protein-cellular component associations from automated text-mining of biomedical literature
Measurement: association by text-mining

Genes (462):
DDX6, G3BP1, TIA1, DCP1A, DCP2, AGO2, LSM14A, PABPC1, XRN1, EDC3, LSM1, STAU1, PIWIL1, EIF4E, FUS, CAPRIN1, AGO1, DDX19B, TDRD1, TRIM5, ATXN2, EDC4, ELAVL1, EIF4G1, RASA1,
DDX4, TNRC6B, UPF1, TSPO, PATL1, TDRD7, CPEB1, EIF2S1, TDRD6, TIAL1, HEXA, PIWIL4, TNRC6A, TDRD9, TARDBP, BTBD2, MOV10, DDX25, LSM14B, DICER1, HNRNPA2B1, ZNF318, APOBEC3G, YBX1, TNRC6C,
MAEL, BTBD1, SAMD4A, TDRD5, OGFOD1, SMG6, DCP1B, HNRNPA1, MEX3B, KHDRBS1, CNOT6L, EIF4E1B, PNRC2, PUM1, LSM6, TAF15, RC3H1, C9orf72, IGF2BP3, FXR1, SH3BP5, TDRD3, G3BP2, CELF1, LSM2,
DDX1, HNRNPC, LSM12, CNOT6, HNRNPDL, RC3H2, CNOT1, DDX47, PUM2, TRIM71, DIS3L2, MEX3C, DIS3L, NANOS2, CBS, TRIM65, UBQLN2, SNRNP200, BRF1, HEXB, SMG1, SMN2, HSF1, LSM4, MEX3D,
NGDN, TSKS, CASC3, USP10, NAA38, HNRNPK, EIF2AK1, SMG5, MAPKBP1, EIF4A1, KHSRP, TSLIG3B, GEMIN5, SH2D3C, EPG5, DCPS, SRSF3, SERBP1, ATXN2L, PARN, RBPMS, RIGI, NSUN2, EIF2AK4, ADARB1,
RRM2, EIF4ENIF1, YTHDF2, LARP4B, DHX36, PAN2, TDRKH, RBM42, GRSF1, IFIH1, ZAR1L, EIF4B, EIF4G3, FXR2, ANG, RACK1, PRMT1, CIRBP, HSPA4, TRIM21, ZC3HAV1, SPATS2L, SDHD, FMR1, NUFIP2,
IFI44L, STAU2, CARHSP1, PCBP2, WDR62, RPS23, RNF17, EIF4A3, IGF2BP1, DDX17, VCP, PRMT5, SMN1, TPRKB, RRM1, DZIP1, CDA, MSI1, EIF3B, PRR5L, DDX56, WDR77, NME1-NME2, TNP1, ERMAP,
CNOT7, GMCL1, GIGYF2, DHPS, EIF3F, EIF3E, PRMT2, ZFP36, LSM3, RBM4, DDX5, MSI2, GBP3, EIF4E2, SYNCRIP, HTT, PKP3, CAPRIN2, DND1, EIF4EBP1, TBC1D24, LARP1, DEF6, NANOS3, SUPV3L1,
BASP1, HSP90AA1, DGCR8, CUTA, ELAVL4, WDFY1, FHL1, ILF3, ARHGEF4, BBOX1, UPF2, TSSK2, DYRK3, RTRAF, FIGLA, VCX3A, INCA1, ZNF692, UBE2D3, PARP15, MAPK8, RTCB, ARHGAP8, CNOT3, RPL28,
NME2, PABPC4, IPPK, PPP1R15A, DNAJB6, ALG3, NAA50, SH3GL3, FXYD7, ZBP1, CNOT8, KIF5A, NANOS1, MAGOHB, NONO, EWSR1, DDX20, MAGOH, MVK, CNTN4, APOBEC3F, RNASEH2A, MYOT, PRKN, GOLGB1,
UPF3B, FXYD6, PSMC2, AHRR, SRP19, TSPAN2, DAZL, HNRNPD, PRM1, HSF2, SRSF1, HABP4, UFD1, CPEB4, DPPA4, CPEB3, ATP2C1, PTBP1, LIMD1, HDAC6, MIF4GD, CER1, DERA, CAMK2A, DYNC1H1,
SERPINA3, CCAR1, SAE1, PIWIL2, PRG1, ATE1, IPO8, PDE1C, PAIP1, ARC, SLC25A24, MIR25, SQSTM1, ZFP36L1, KIF3C, ZC3H12D, STAT2, CERKL, PDCD10, ZAR1, YBX2, UBL4A, GLB1, MIR222, MIR31,
IFT122, IFNL2, CARM1, YIPF7, ARPC5, ZC3H12A, CPSF3, QPRT, USP18, DAZAP2, RBM8A, CGN, CELF2, CALR, CPSF1, CCT3, MIR10B, IGF2BP2, AHSA1, SPRED1, PKP1, MAPT, OPTN, LDLRAD4, CCT6A,
EIF4H, MEI1, KRAS, DPPA2, DDX39A, FBXO7, PAIP2, XPO1, CCNF, STK38, EIF4G2, ACP3, BYSL, CPSF2, HNRNPA3, KLC3, MBP, PRM2, CREM, PQBP1, CYLD, LPIN1, NPAS4, SRSF9, MN1,
EIF3CL, EIF3C, PLIN4, PDCD11, RGMB, XRN2, AKAP3, DDX24, DEAF1, SUMO3, SUMO2, SIN3B, ANTXR2, GRIA4, RNMT, DAZ2, DAZ1, NOL3, EPGN, SSPN, NBR1, SRSF2, BRD2, TNP2, BLOC1S6,
NR1I2, MARCKS, H4C11, H4C9, H4C8, H4C4, H4C5, H4C1, H4C14, H4C15, H4C2, H4C3, H4C12, H4C6, H4C16, H4C13, KIF4A, HAT1, PIDD1, POLDIP3, TMOD4, SIRT6, POU4F3, RPS6, EEF1B2,
BDNF, MIRLET7B, EIF2AK3, CLOCK, PARG, NUP98, AFM, AIFM1, QKI, RBM14, DHX9, ALLC, TENT2, SECISBP2, LAMP2, KCNG1, CSTF3, LHCGR, RBFOX1, UBE2D2, PITX3, APOBEC2, SPAG5, MMP10, PSMC3,
RPS20, PLAA, MTOR, CNOT2, CDKN1A, WTIP, CUL4B, SEC31A, NUMB, ALK, VEZF1, TTN, RNASET2, PDE5A, YBX3, ZYX, SRP9P1, SRP9, EIF2AK2, MYO5C, DLK1, HPS4, OGN, TRIM32, RPL9,
SRPK1, NHLRC1, MORF4, RAE1, DROSHA, RPS3, GRB7, TYRO3, CNTLN, ARL2, IGF2, POMP

Gene set: ribonucleoprotein granule
A non-membranous macromolecular complex containing proteins and translationally silenced mRNAs. RNA granules contain proteins that control the localization, stability, and translation of their RNA cargo. Different types of RNA granules (RGs) exist, depending on the cell type and cellular conditions. (Gene Ontology, GO_0035770)
